Transcription factor: ZNF526 (zinc finger protein 526)
Species: Homo sapiens
Database: ChEA3 tissue library, prostate
Content: genes co-expressed with the factor in samples of this tissue

Co-expressed genes (300):
RPL21P122, CTC-479C5.12, RP11-315D16.2, BRICD5, SRPK2P1, B3GNT4, RPL23AP57, MTND4P30, SUN3, GINS2, RMND5B, RP11-130L8.3, MGC2752, DGCR6, PTGDR2, P2RY11, RP4-785G19.2, POLR1G, RP11-345J4.5, RP11-10G12.2, SPDYE7P, SHC1P2, POLD4, RPL12P12, DHRS7B,
MESD, YWHAEP1, RP11-290O12.1, FUZ, DNAJC17, ZNF414, RP11-734E19.1, NR1I3, RPL5P9, SLA2, DEGS2, RP11-542C16.2, CTU1, PHKG1, RSPH9, MMP24, ARID3A, SIX3, PPP1R27, DND1, RP11-692M12.5, FOXH1, RPL12P13, SH2D7, RPL13AP6,
ST13P2, CCDC74BP1, RP1-296G17.3, PSMD10P2, DPP6, RP11-480O10.2, GPATCH1, ANKRD19P, FUT2BP, FAM133DP, AIPL1, AL354828.1, GS1-309P15.4, HMGB1P1, DGAT1, RNASEK-C17orf49, DNASE2, RP11-23E10.4, METRN, ST13P15, GBP1P1, CTC-484M2.1, TIMM50, GP1BB, BRD7P2,
RAD9A, NPM1P4, ZNF257, AC008686.1, CTD-2192J16.22, RPL23AP38, CABP7, RP11-24B13.2, CRLF2, MRGBP, RP11-48B14.1, RP11-434D2.9, RPL12P27, CCL15, TBCAP3, CSTL1, TMEM223, EMILIN3, RP11-354K4.1, RPL5P24, YBX1P1, THOC2, EIF5AL1, PPP1R14D, RP11-90O23.1,
PRMT7, FAM221B, RP11-36C20.1, RP11-983G14.3, LYPD4, AC111200.2, DBIL5P, RPS8P10, SHCBP1L, KCTD19, RP11-820K3.2, MIXL1, RPL12P42, AC091492.2, GABBR2, DLEC1, SLC39A4, SUPT4H1, RP11-356M20.2, LL0XNC01-131B10.2, NMT1, JMJD8, CTC-260F20.3, QTGAL, FOXP3,
RP5-928E24.4, PIPSL, RP11-234N17.1, AC009950.1, SNRNP35, RPL13AP3, TEKT3, TREX2, RPSAP75, SMDT1, AC004953.1, SLC60A2P1, ITFG2, KRTAP5-4, COA8, SLC25A48, HMGN1P38, CMB9-22P13.1, MYL10, AD000671.6, TRMT2A, TRAPPC5, SLC13A1, RPL5P12, HMGB1P5,
SLC49A3, SLC5A2, CD72, TRIML2, ST13P3, RP11-113I24.1, MMAB, CCDC34, C17orf67, RP11-3B12.4, RPGRIP1, RPL23AP31, CIMIP2A, RP11-93O17.2, DALRD3, CTD-2090I13.3, MIEN1, BCL7A, AC129778.2, NQO2, RPF2, LIN7B, GAGE1, ZNF385C, LSMEM2,
SRP72P1, MNS1, TTC36, BAIAP3, CCDC174, CCDC107, OR8B6P, CHST5, ALKBH4, PPM1N, PTGIR, FIMP1, FDX2, FRG1FP, RP11-804M7.1, TM7SF2, PURA, RP11-701I24.1, COPS6, ODAPH, CWF19L2, C12orf43, ARHGAP19-SLIT1, MPV17L2, GCC1,
RAB13, FAM110A, WDR55, HMGN1P37, RPS26, SYT14, ZNF90, TIMM22, ANAPC7, TYW2, ECE2, ZNF90P3, NDUFS6, ZNF771, EIF2S2P2, IFT122, STOML1, NPB, DNAJB12, TMEM239, RP11-691N7.6, MTCO1P25, NAP1L6P, LYPD5, FIBP,
RP11-54D18.4, CHIAP2, STK16, KLLN, BNIP3P1, NENF, HAUS5, PHKG2, CCNB3P1, KRT42P, DDX25, GGTA2P, RP13-130D24.1, PRR23C, ZNF428, SLC4A1APP1, AC005281.1, MTND2P12, ANKRD16, OR7E14P, COG7, HMGN1P14, PPCDC, RSU1P2, PRMT2IP,
EIF5B, PIGM, MGMT, CENPK, ABHD1, PLTP, CEP104, ARL14EP, SLC7A9, RP11-443I9.1, ALKBH7, FAM78A, TTLL2, RP11-64B16.2, RP11-578F21.4, RXFP1, MXD3, RP11-43P5.1, GCDH, C1orf35, POLR3K, RWDD4P2, MEA1, HOATZ, FAAP24,
GJD2, POMT2, PTRH1, GEMIN7, WDR83, GRK4, PAICSP1, CTC-454I21.3, ABCF1, KB-1027C11.4, ZNF791, TMEM41A, RP11-628J14.1, EIF2S2P4, RP11-1081M5.3, C5orf63, HS3ST1, MED15P9, RP11-561B11.2, ZFPM1, KNOP1, PSPN, HMGN2P3, TRUB2, JMJD7-PLA2G4B
